chlamydia
Drosophila melanogaster, Alliance of Genome Resources disease annotations

A commensal bacterial infectious disease that is caused by Chlamydia trachomatis.

Identifier: DOID:11263
Synonyms: Chlamydia Infection; chlamydia infections; chlamydial disease; chlamydial Infection; chlamydia trachomatis infectious disease
Parent terms: is a commensal bacterial infectious disease; is a Bacterial Sexually Transmitted Diseases; is a Chlamydiaceae Infections
Evidence codes: IEA electronic annotation

Associated genes (1):
- FoxP (Forkhead box P): marker via orthology, IEA based on FOXP3 (Hsa)
